# somatic motor neuron differentiation

Organism: Homo sapiens
Source: Harmonizome dataset GO Biological Process Annotations 2015
Set type: biological process

The process in which neuroepithelial cells in the neural tube acquire specialized structural and/or functional features of somatic motor neurons. Somatic motor neurons innervate skeletal muscle targets and are responsible for transmission of motor impulses from the brain to the periphery. Differentiation includes the processes involved in commitment of a cell to a specific fate. (Gene Ontology, GO_0021523)

Genes (3):
- TCTN1 (tectonic family member 1)
- CLN8 (CLN8 transmembrane ER and ERGIC protein)
- PHOX2A (paired like homeobox 2A)

Link: http://amigo.geneontology.org/amigo/term/GO:0021523
